Nuclear receptor ROR-alpha (RORA)
Therapeutic Target Database, preclinical target

Gene: RORA
Synonyms: Retinoid-related orphan receptor-alpha; Retinoic acid-related orphan receptor alpha; RZRA; RAR-related orphan receptor A; Nuclear receptor subfamily 1 group F member 1; Nuclear receptor RZR-alpha; NR1F1
Class: Nuclear hormone receptor
Function: Key regulator of embryonic development, cellular differentiation, immunity, circadian rhythm as well as lipid, steroid, xenobiotics and glucose metabolism. Considered to have intrinsic transcriptional activity, have some natural ligands like oxysterols that act as agonists (25-hydroxycholesterol) or inverse agonists (7-oxygenated sterols), enhancing or repressing the transcriptional activity, respectively. Recruits distinct combinations of cofactors to target genes regulatory regions to modulate their transcriptional expression, depending on the tissue, time and promoter contexts. Regulates genes involved in photoreceptor development including OPN1SW, OPN1SM and ARR3 and skeletal muscle development with MYOD1. Required for proper cerebellum development. Regulates SHH gene expression, among others, to induce granule cells proliferation as well as expression of genes involved in calcium-mediated signal transduction. Regulates the circadian expression of several clock genes, including CLOCK, ARNTL/BMAL1, NPAS2 and CRY1. Competes with NR1D1 for binding to their shared DNA response element on some clock genes such as ARNTL/BMAL1, CRY1 and NR1D1 itself, resulting in NR1D1-mediated repression or RORA-mediated activation of clock genes expression, leading to the circadian pattern of clock genes expression. Therefore influences the period length and stability of the clock. Regulates genes involved in lipid metabolism such as apolipoproteins APOA1, APOA5, APOC3 and PPARG. In liver, has specific and redundant functions with RORC as positive or negative modulator of expression of genes encoding phase I and phase II proteins involved in the metabolism of lipids, steroids and xenobiotics, such as CYP7B1 and SULT2A1. Induces a rhythmic expression of some of these genes. In addition, interplays functionally with NR1H2 and NR1H3 for the regulation of genes involved in cholesterol metabolism. Also involved in the regulation of hepatic glucose metabolism through the modulation of G6PC and PCK1. In adipose tissue, plays a role as negative regulator of adipocyte differentiation, probably acting through dual mechanisms. May suppress CEBPB-dependent adipogenesis through direct interaction and PPARG-dependent adipogenesis through competition for DNA-binding. Downstream of IL6 and TGFB and synergistically with RORC isoform 2, is implicated in the lineage specification of uncommitted CD4(+) T-helper (T(H)) cells into T(H)17 cells, antagonizing the T(H)1 program. Probably regulates IL17 and IL17F expression on T(H) by binding to the essential enhancer conserved non-coding sequence 2 (CNS2) in the IL17-IL17F locus. Involved in hypoxia signaling by interacting with and activating the transcriptional activity of HIF1A. May inhibit cell growth in response to cellular stress. May exert an anti-inflammatory role by inducing CHUK expression and inhibiting NF-kappa-B signaling. Nuclear receptor that binds DNA as a monomer to ROR response elements (RORE) containing a single core motif half-site 5'-AGGTCA-3' preceded by a short A-T-rich sequence.

Drugs by highest clinical status
Patented: US9598431, 3 (inhibitor)
Preclinical: SR3335; SR1078
Investigative: 7-hydroxycholesterol (agonist)
